Organism: Caenorhabditis elegans
Source: WormEnrichr library Phenotypes WormBase 2018
Set type: genes associated with a phenotype

Genes (17):
- eps-8 (SAM domain-containing protein;SH3 domain-containing protein)
- 21ur-12336 (ncRNA)
- exp-3
- egl-23 (Potassium channel domain-containing protein)
- 21ur-9109 (ncRNA)
- 21ur-14503 (ncRNA)
- 21ur-7052 (ncRNA)
- 21ur-6759 (ncRNA)
- 21ur-2256 (ncRNA)
- egl-2 (Potassium voltage-gated channel protein eag)
- 21ur-2705 (ncRNA)
- 21ur-6217 (ncRNA)
- Y57G11C.t1 (tRNA-His)
- twk-18 (TWiK family of potassium channels protein 18)
- vab-19 (ANK_REP_REGION domain-containing protein)
- egl-19 (Voltage-dependent L-type calcium channel subunit alpha)
- unc-43 (Calcium/calmodulin-dependent protein kinase II association-domain domain-containing protein;Calcium/calmodulin-dependent protein kinase type II)

Gene list: muscle cell activity variant WBPhenotype:0001735
